Disease: radioulnar synostosis with amegakaryocytic thrombocytopenia 2
Species: Homo sapiens
Database: GenCC gene-disease validity submissions
Identifier: MONDO:0014758

Genes (1):
- MECOM (MDS1 and EVI1 complex locus): definitive (autosomal dominant, Ambry Genetics); strong (autosomal dominant, Labcorp Genetics (formerly Invitae)) PMID:26581901 PMID:29540340; strong (autosomal dominant, G2P) PMID:26581901; strong (autosomal dominant, PanelApp Australia) PMID:26581901
